Disease: hyperekplexia 3
Species: Homo sapiens
Database: GenCC gene-disease validity submissions
Identifier: MONDO:0013827

Genes (1):
- SLC6A5 (solute carrier family 6 member 5): strong (autosomal recessive, Ambry Genetics); strong (autosomal recessive, Labcorp Genetics (formerly Invitae)) PMID:14622583 PMID:16751771; strong (autosomal dominant, PanelApp Australia) PMID:16751771 PMID:29859229; strong (autosomal recessive, PanelApp Australia) PMID:16751771 PMID:29859229; 2 more
